cristae formation
Homo sapiens, Harmonizome dataset GO Biological Process Annotations 2025

The assembly of cristae, the inwards folds of the inner mitochondrial membrane. (Gene Ontology, GO_0042407)

Link: http://amigo.geneontology.org/amigo/term/GO:0042407
Set type: biological process
Association: gene-biological process associations from curated gene annotations
Measurement: association by literature curation

Genes (14):
- APOO (apolipoprotein O)
- APOOL (apolipoprotein O like)
- CHCHD3 (coiled-coil-helix-coiled-coil-helix domain containing 3)
- CHCHD6 (coiled-coil-helix-coiled-coil-helix domain containing 6)
- DNAJC11 (DnaJ heat shock protein family (Hsp40) member C11)
- IMMT (inner membrane mitochondrial protein)
- LETM1 (leucine zipper and EF-hand containing transmembrane protein 1)
- MED12 (mediator complex subunit 12)
- MICOS10 (mitochondrial contact site and cristae organizing system subunit 10)
- MICOS13 (mitochondrial contact site and cristae organizing system subunit 13)
- SAMM50 (SAMM50 sorting and assembly machinery component)
- SLC25A46 (solute carrier family 25 member 46)
- TAFAZZIN (tafazzin, phospholipid-lysophospholipid transacylase)
- UQCC3 (ubiquinol-cytochrome c reductase complex assembly factor 3)
